Organism: Homo sapiens
Source: Enrichr library PFOCR Pathways 2023
Set type: genes read from a pathway figure of a published paper
Resource: https://pfocr.wikipathways.org/

Genes (15):
- CD44 (CD44 molecule (IN blood group))
- CRK (CRK proto-oncogene, adaptor protein)
- FER (FER tyrosine kinase)
- FYN (FYN proto-oncogene, Src family tyrosine kinase)
- GFAP (glial fibrillary acidic protein)
- JAM2 (junctional adhesion molecule 2)
- MCAM (melanoma cell adhesion molecule)
- NCAM2 (neural cell adhesion molecule 2)
- NRCAM (neuronal cell adhesion molecule)
- PAK1 (p21 (RAC1) activated kinase 1)
- PAK2 (p21 (RAC1) activated kinase 2)
- PLAT (plasminogen activator, tissue type)
- PTEN (phosphatase and tensin homolog)
- TIMP1 (TIMP metallopeptidase inhibitor 1)
- TRIO (trio Rho guanine nucleotide exchange factor)

Gene set: PMC4979452 F7
Study: PMC4979452
